Organism: Homo sapiens
Source: miEAA, GO Annotations indirect mature

microRNAs (1528):
hsa-let-7a-5p, hsa-let-7b-5p, hsa-let-7c-3p, hsa-let-7c-5p, hsa-let-7d-5p, hsa-let-7e-5p, hsa-let-7f-5p, hsa-let-7g-5p, hsa-let-7i-5p, hsa-miR-1-3p, hsa-miR-100-5p, hsa-miR-101-3p, hsa-miR-101-5p, hsa-miR-103a-3p, hsa-miR-105-5p, hsa-miR-106a-3p, hsa-miR-106a-5p, hsa-miR-106b-5p, hsa-miR-107, hsa-miR-10a-5p, hsa-miR-10b-3p, hsa-miR-10b-5p, hsa-miR-1178-3p, hsa-miR-1178-5p, hsa-miR-1179,
hsa-miR-1180-5p, hsa-miR-1183, hsa-miR-1184, hsa-miR-1185-5p, hsa-miR-1193, hsa-miR-1197, hsa-miR-1199-5p, hsa-miR-1202, hsa-miR-1205, hsa-miR-1206, hsa-miR-1207-5p, hsa-miR-122-5p, hsa-miR-1225-3p, hsa-miR-1226-3p, hsa-miR-1227-3p, hsa-miR-1228-3p, hsa-miR-1228-5p, hsa-miR-1229-3p, hsa-miR-122b-3p, hsa-miR-122b-5p, hsa-miR-1233-3p, hsa-miR-1233-5p, hsa-miR-1236-3p, hsa-miR-1237-3p, hsa-miR-1237-5p,
hsa-miR-1238-3p, hsa-miR-1238-5p, hsa-miR-124-3p, hsa-miR-124-5p, hsa-miR-1244, hsa-miR-1245a, hsa-miR-1247-3p, hsa-miR-1248, hsa-miR-1249-5p, hsa-miR-1250-3p, hsa-miR-1251-3p, hsa-miR-1252-3p, hsa-miR-1252-5p, hsa-miR-1256, hsa-miR-1257, hsa-miR-125a-3p, hsa-miR-125a-5p, hsa-miR-125b-2-3p, hsa-miR-125b-5p, hsa-miR-126-3p, hsa-miR-126-5p, hsa-miR-1261, hsa-miR-1262, hsa-miR-1263, hsa-miR-1264,
hsa-miR-1265, hsa-miR-1266-3p, hsa-miR-127-5p, hsa-miR-1270, hsa-miR-1271-3p, hsa-miR-1273h-3p, hsa-miR-1273h-5p, hsa-miR-1275, hsa-miR-1276, hsa-miR-1277-3p, hsa-miR-1277-5p, hsa-miR-128-1-5p, hsa-miR-128-2-5p, hsa-miR-128-3p, hsa-miR-1281, hsa-miR-1283, hsa-miR-1285-3p, hsa-miR-1285-5p, hsa-miR-1286, hsa-miR-1289, hsa-miR-129-1-3p, hsa-miR-129-2-3p, hsa-miR-129-5p, hsa-miR-1290, hsa-miR-1292-5p,
hsa-miR-1295a, hsa-miR-1296-3p, hsa-miR-1296-5p, hsa-miR-1297, hsa-miR-1298-5p, hsa-miR-1299, hsa-miR-1301-3p, hsa-miR-1302, hsa-miR-1304-3p, hsa-miR-1304-5p, hsa-miR-1305, hsa-miR-1306-5p, hsa-miR-1307-3p, hsa-miR-130a-3p, hsa-miR-130a-5p, hsa-miR-130b-3p, hsa-miR-130b-5p, hsa-miR-132-3p, hsa-miR-1321, hsa-miR-1324, hsa-miR-133a-3p, hsa-miR-133b, hsa-miR-1343-3p, hsa-miR-1343-5p, hsa-miR-135a-3p,
hsa-miR-135a-5p, hsa-miR-135b-5p, hsa-miR-136-5p, hsa-miR-138-1-3p, hsa-miR-139-5p, hsa-miR-140-3p, hsa-miR-140-5p, hsa-miR-141-3p, hsa-miR-141-5p, hsa-miR-142-3p, hsa-miR-142-5p, hsa-miR-143-3p, hsa-miR-143-5p, hsa-miR-144-3p, hsa-miR-145-5p, hsa-miR-1468-3p, hsa-miR-146a-3p, hsa-miR-146a-5p, hsa-miR-146b-5p, hsa-miR-1470, hsa-miR-147a, hsa-miR-148a-3p, hsa-miR-148a-5p, hsa-miR-148b-3p, hsa-miR-148b-5p,
hsa-miR-149-3p, hsa-miR-149-5p, hsa-miR-150-3p, hsa-miR-150-5p, hsa-miR-151a-3p, hsa-miR-152-3p, hsa-miR-152-5p, hsa-miR-153-3p, hsa-miR-153-5p, hsa-miR-1537-3p, hsa-miR-1539, hsa-miR-155-3p, hsa-miR-155-5p, hsa-miR-15a-3p, hsa-miR-15a-5p, hsa-miR-15b-5p, hsa-miR-16-1-3p, hsa-miR-16-2-3p, hsa-miR-16-5p, hsa-miR-17-3p, hsa-miR-17-5p, hsa-miR-181a-5p, hsa-miR-181b-2-3p, hsa-miR-181b-3p, hsa-miR-181b-5p,
hsa-miR-181c-5p, hsa-miR-181d-3p, hsa-miR-181d-5p, hsa-miR-182-3p, hsa-miR-182-5p, hsa-miR-1827, hsa-miR-183-3p, hsa-miR-183-5p, hsa-miR-185-5p, hsa-miR-186-3p, hsa-miR-186-5p, hsa-miR-187-3p, hsa-miR-188-5p, hsa-miR-18a-3p, hsa-miR-18a-5p, hsa-miR-18b-5p, hsa-miR-1908-5p, hsa-miR-1909-3p, hsa-miR-190a-3p, hsa-miR-190a-5p, hsa-miR-190b-5p, hsa-miR-191-5p, hsa-miR-1910-3p, hsa-miR-1910-5p, hsa-miR-1911-3p,
hsa-miR-1913, hsa-miR-1914-3p, hsa-miR-1914-5p, hsa-miR-1915-3p, hsa-miR-192-3p, hsa-miR-192-5p, hsa-miR-193a-3p, hsa-miR-193b-3p, hsa-miR-193b-5p, hsa-miR-194-3p, hsa-miR-194-5p, hsa-miR-195-3p, hsa-miR-195-5p, hsa-miR-196a-3p, hsa-miR-196a-5p, hsa-miR-196b-5p, hsa-miR-197-3p, hsa-miR-1972, hsa-miR-1973, hsa-miR-1976, hsa-miR-199a-3p, hsa-miR-199a-5p, hsa-miR-19a-3p, hsa-miR-19a-5p, hsa-miR-19b-1-5p,
hsa-miR-19b-2-5p, hsa-miR-19b-3p, hsa-miR-200a-3p, hsa-miR-200b-3p, hsa-miR-200c-3p, hsa-miR-200c-5p, hsa-miR-202-3p, hsa-miR-203a-3p, hsa-miR-203b-3p, hsa-miR-203b-5p, hsa-miR-204-3p, hsa-miR-204-5p, hsa-miR-205-5p, hsa-miR-2052, hsa-miR-2053, hsa-miR-206, hsa-miR-208a-5p, hsa-miR-208b-5p, hsa-miR-20a-5p, hsa-miR-20b-3p, hsa-miR-20b-5p, hsa-miR-21-3p, hsa-miR-21-5p, hsa-miR-210-3p, hsa-miR-211-5p,
hsa-miR-2110, hsa-miR-2113, hsa-miR-2114-5p, hsa-miR-2115-3p, hsa-miR-2115-5p, hsa-miR-2116-3p, hsa-miR-2116-5p, hsa-miR-2117, hsa-miR-212-3p, hsa-miR-212-5p, hsa-miR-214-3p, hsa-miR-214-5p, hsa-miR-215-3p, hsa-miR-215-5p, hsa-miR-216a-3p, hsa-miR-216a-5p, hsa-miR-216b-3p, hsa-miR-216b-5p, hsa-miR-218-1-3p, hsa-miR-218-2-3p, hsa-miR-218-5p, hsa-miR-219a-1-3p, hsa-miR-219a-5p, hsa-miR-219b-3p, hsa-miR-22-3p,
hsa-miR-221-3p, hsa-miR-222-3p, hsa-miR-222-5p, hsa-miR-223-3p, hsa-miR-223-5p, hsa-miR-224-3p, hsa-miR-224-5p, hsa-miR-2276-5p, hsa-miR-2277-5p, hsa-miR-2355-3p, hsa-miR-2355-5p, hsa-miR-2392, hsa-miR-23a-3p, hsa-miR-23a-5p, hsa-miR-23b-3p, hsa-miR-23b-5p, hsa-miR-23c, hsa-miR-24-3p, hsa-miR-2467-3p, hsa-miR-2467-5p, hsa-miR-25-3p, hsa-miR-25-5p, hsa-miR-2681-5p, hsa-miR-2682-3p, hsa-miR-2682-5p,
hsa-miR-26a-5p, hsa-miR-26b-5p, hsa-miR-27a-3p, hsa-miR-27b-3p, hsa-miR-28-5p, hsa-miR-2861, hsa-miR-2909, hsa-miR-299-3p, hsa-miR-29a-3p, hsa-miR-29b-3p, hsa-miR-29c-3p, hsa-miR-300, hsa-miR-301a-3p, hsa-miR-301a-5p, hsa-miR-301b-3p, hsa-miR-301b-5p, hsa-miR-302a-3p, hsa-miR-302a-5p, hsa-miR-302b-3p, hsa-miR-302b-5p, hsa-miR-302c-3p, hsa-miR-302c-5p, hsa-miR-302d-3p, hsa-miR-302d-5p, hsa-miR-302e,
hsa-miR-302f, hsa-miR-3065-3p, hsa-miR-3074-5p, hsa-miR-30a-5p, hsa-miR-30b-3p, hsa-miR-30b-5p, hsa-miR-30c-1-3p, hsa-miR-30c-2-3p, hsa-miR-30c-5p, hsa-miR-30d-5p, hsa-miR-30e-5p, hsa-miR-31-3p, hsa-miR-31-5p, hsa-miR-3116, hsa-miR-3117-5p, hsa-miR-3119, hsa-miR-3120-3p, hsa-miR-3120-5p, hsa-miR-3121-3p, hsa-miR-3122, hsa-miR-3123, hsa-miR-3124-3p, hsa-miR-3125, hsa-miR-3127-3p, hsa-miR-3127-5p,
hsa-miR-3128, hsa-miR-3130-3p, hsa-miR-3133, hsa-miR-3135b, hsa-miR-3136-3p, hsa-miR-3137, hsa-miR-3138, hsa-miR-3140-3p, hsa-miR-3140-5p, hsa-miR-3143, hsa-miR-3144-5p, hsa-miR-3148, hsa-miR-3149, hsa-miR-3150a-3p, hsa-miR-3150b-3p, hsa-miR-3151-3p, hsa-miR-3152-5p, hsa-miR-3153, hsa-miR-3155a, hsa-miR-3155b, hsa-miR-3157-3p, hsa-miR-3158-3p, hsa-miR-3158-5p, hsa-miR-3159, hsa-miR-3160-3p,
hsa-miR-3160-5p, hsa-miR-3161, hsa-miR-3162-3p, hsa-miR-3162-5p, hsa-miR-3163, hsa-miR-3164, hsa-miR-3165, hsa-miR-3167, hsa-miR-3168, hsa-miR-3169, hsa-miR-3170, hsa-miR-3174, hsa-miR-3175, hsa-miR-3178, hsa-miR-3179, hsa-miR-3180-5p, hsa-miR-3182, hsa-miR-3183, hsa-miR-3184-5p, hsa-miR-3185, hsa-miR-3187-3p, hsa-miR-3187-5p, hsa-miR-3188, hsa-miR-3190-3p, hsa-miR-3190-5p,
hsa-miR-3191-5p, hsa-miR-3192-3p, hsa-miR-3192-5p, hsa-miR-3193, hsa-miR-3194-3p, hsa-miR-3194-5p, hsa-miR-3195, hsa-miR-3197, hsa-miR-3198, hsa-miR-3199, hsa-miR-32-3p, hsa-miR-32-5p, hsa-miR-3201, hsa-miR-3202, hsa-miR-320a-3p, hsa-miR-320b, hsa-miR-320c, hsa-miR-320d, hsa-miR-320e, hsa-miR-323a-3p, hsa-miR-324-3p, hsa-miR-324-5p, hsa-miR-326, hsa-miR-328-3p, hsa-miR-328-5p,
hsa-miR-329-3p, hsa-miR-329-5p, hsa-miR-330-5p, hsa-miR-331-3p, hsa-miR-331-5p, hsa-miR-335-3p, hsa-miR-335-5p, hsa-miR-338-3p, hsa-miR-338-5p, hsa-miR-339-5p, hsa-miR-33a-3p, hsa-miR-340-5p, hsa-miR-342-3p, hsa-miR-345-3p, hsa-miR-345-5p, hsa-miR-34a-5p, hsa-miR-34b-3p, hsa-miR-34b-5p, hsa-miR-34c-3p, hsa-miR-34c-5p, hsa-miR-3529-5p, hsa-miR-3609, hsa-miR-361-3p, hsa-miR-361-5p, hsa-miR-3612,
hsa-miR-3613-3p, hsa-miR-3614-5p, hsa-miR-3616-5p, hsa-miR-3617-3p, hsa-miR-3619-5p, hsa-miR-362-3p, hsa-miR-3620-3p, hsa-miR-3622a-3p, hsa-miR-3622a-5p, hsa-miR-3622b-3p, hsa-miR-3622b-5p, hsa-miR-363-3p, hsa-miR-3646, hsa-miR-3650, hsa-miR-3652, hsa-miR-3657, hsa-miR-3658, hsa-miR-365a-3p, hsa-miR-365a-5p, hsa-miR-365b-3p, hsa-miR-365b-5p, hsa-miR-3660, hsa-miR-3662, hsa-miR-3663-3p, hsa-miR-3663-5p,
hsa-miR-3664-3p, hsa-miR-3664-5p, hsa-miR-3665, hsa-miR-3666, hsa-miR-3667-5p, hsa-miR-3668, hsa-miR-367-3p, hsa-miR-3670, hsa-miR-3672, hsa-miR-3674, hsa-miR-3675-3p, hsa-miR-3678-3p, hsa-miR-3679-3p, hsa-miR-3680-3p, hsa-miR-3681-3p, hsa-miR-3682-3p, hsa-miR-3685, hsa-miR-3686, hsa-miR-3688-3p, hsa-miR-3688-5p, hsa-miR-3689a-3p, hsa-miR-3689a-5p, hsa-miR-3689b-3p, hsa-miR-3689b-5p, hsa-miR-3689c,
hsa-miR-3689d, hsa-miR-3689e, hsa-miR-3689f, hsa-miR-369-3p, hsa-miR-3692-3p, hsa-miR-370-3p, hsa-miR-3714, hsa-miR-371a-5p, hsa-miR-371b-5p, hsa-miR-372-3p, hsa-miR-372-5p, hsa-miR-373-3p, hsa-miR-373-5p, hsa-miR-374a-3p, hsa-miR-374a-5p, hsa-miR-374b-3p, hsa-miR-374b-5p, hsa-miR-374c-5p, hsa-miR-375-3p, hsa-miR-376a-3p, hsa-miR-376b-3p, hsa-miR-376c-3p, hsa-miR-377-3p, hsa-miR-377-5p, hsa-miR-378a-3p,
hsa-miR-378a-5p, hsa-miR-378g, hsa-miR-379-3p, hsa-miR-379-5p, hsa-miR-380-3p, hsa-miR-381-3p, hsa-miR-382-3p, hsa-miR-382-5p, hsa-miR-383-3p, hsa-miR-383-5p, hsa-miR-384, hsa-miR-3907, hsa-miR-3910, hsa-miR-3911, hsa-miR-3912-5p, hsa-miR-3913-3p, hsa-miR-3913-5p, hsa-miR-3916, hsa-miR-3918, hsa-miR-3924, hsa-miR-3926, hsa-miR-3927-3p, hsa-miR-3928-3p, hsa-miR-3928-5p, hsa-miR-3929,
hsa-miR-3934-3p, hsa-miR-3934-5p, hsa-miR-3938, hsa-miR-3941, hsa-miR-3942-5p, hsa-miR-3944-5p, hsa-miR-3960, hsa-miR-3973, hsa-miR-3975, hsa-miR-3978, hsa-miR-410-3p, hsa-miR-411-3p, hsa-miR-411-5p, hsa-miR-412-3p, hsa-miR-423-3p, hsa-miR-423-5p, hsa-miR-424-5p, hsa-miR-425-3p, hsa-miR-425-5p, hsa-miR-4251, hsa-miR-4252, hsa-miR-4253, hsa-miR-4254, hsa-miR-4255, hsa-miR-4256,
hsa-miR-4257, hsa-miR-4258, hsa-miR-4260, hsa-miR-4262, hsa-miR-4263, hsa-miR-4264, hsa-miR-4267, hsa-miR-4268, hsa-miR-4270, hsa-miR-4271, hsa-miR-4273, hsa-miR-4275, hsa-miR-4277, hsa-miR-4279, hsa-miR-4281, hsa-miR-4282, hsa-miR-4284, hsa-miR-4287, hsa-miR-4291, hsa-miR-4293, hsa-miR-4294, hsa-miR-4295, hsa-miR-4297, hsa-miR-4298, hsa-miR-4300,
hsa-miR-4302, hsa-miR-4303, hsa-miR-4305, hsa-miR-4306, hsa-miR-4309, hsa-miR-431-5p, hsa-miR-4310, hsa-miR-4311, hsa-miR-4314, hsa-miR-432-5p, hsa-miR-4320, hsa-miR-4323, hsa-miR-4324, hsa-miR-4325, hsa-miR-4326, hsa-miR-4329, hsa-miR-433-3p, hsa-miR-4330, hsa-miR-4418, hsa-miR-4420, hsa-miR-4421, hsa-miR-4423-3p, hsa-miR-4425, hsa-miR-4426, hsa-miR-4428,
hsa-miR-4429, hsa-miR-4430, hsa-miR-4432, hsa-miR-4433a-3p, hsa-miR-4433a-5p, hsa-miR-4433b-3p, hsa-miR-4433b-5p, hsa-miR-4434, hsa-miR-4435, hsa-miR-4436b-3p, hsa-miR-4436b-5p, hsa-miR-4437, hsa-miR-4438, hsa-miR-4441, hsa-miR-4445-3p, hsa-miR-4445-5p, hsa-miR-4446-3p, hsa-miR-4446-5p, hsa-miR-4447, hsa-miR-4448, hsa-miR-4450, hsa-miR-4451, hsa-miR-4455, hsa-miR-4458, hsa-miR-4460,
hsa-miR-4463, hsa-miR-4465, hsa-miR-4468, hsa-miR-4469, hsa-miR-4471, hsa-miR-4472, hsa-miR-4473, hsa-miR-4476, hsa-miR-4477a, hsa-miR-4477b, hsa-miR-4478, hsa-miR-4479, hsa-miR-448, hsa-miR-4481, hsa-miR-4482-3p, hsa-miR-4484, hsa-miR-4485-5p, hsa-miR-4486, hsa-miR-4487, hsa-miR-4488, hsa-miR-4491, hsa-miR-4494, hsa-miR-4495, hsa-miR-4496, hsa-miR-449a,
hsa-miR-449c-5p, hsa-miR-4500, hsa-miR-4502, hsa-miR-4503, hsa-miR-4506, hsa-miR-450a-1-3p, hsa-miR-450a-2-3p, hsa-miR-450b-5p, hsa-miR-4510, hsa-miR-4511, hsa-miR-4512, hsa-miR-4514, hsa-miR-4516, hsa-miR-4517, hsa-miR-4519, hsa-miR-451b, hsa-miR-4520-3p, hsa-miR-4524a-3p, hsa-miR-4524a-5p, hsa-miR-4524b-5p, hsa-miR-4525, hsa-miR-4526, hsa-miR-4528, hsa-miR-4531, hsa-miR-4533,
hsa-miR-4534, hsa-miR-4537, hsa-miR-454-3p, hsa-miR-4540, hsa-miR-455-3p, hsa-miR-4632-5p, hsa-miR-4635, hsa-miR-4636, hsa-miR-4638-5p, hsa-miR-4639-3p, hsa-miR-4639-5p, hsa-miR-4640-3p, hsa-miR-4640-5p, hsa-miR-4641, hsa-miR-4643, hsa-miR-4644, hsa-miR-4645-3p, hsa-miR-4645-5p, hsa-miR-4646-5p, hsa-miR-4647, hsa-miR-4649-3p, hsa-miR-4650-3p, hsa-miR-4650-5p, hsa-miR-4651, hsa-miR-4653-3p,
hsa-miR-4655-5p, hsa-miR-4656, hsa-miR-4657, hsa-miR-4659a-3p, hsa-miR-4659a-5p, hsa-miR-4659b-3p, hsa-miR-4659b-5p, hsa-miR-466, hsa-miR-4660, hsa-miR-4662a-3p, hsa-miR-4662a-5p, hsa-miR-4662b, hsa-miR-4663, hsa-miR-4665-5p, hsa-miR-4667-3p, hsa-miR-4668-3p, hsa-miR-4668-5p, hsa-miR-4669, hsa-miR-4670-5p, hsa-miR-4671-3p, hsa-miR-4673, hsa-miR-4674, hsa-miR-4677-5p, hsa-miR-4678, hsa-miR-4680-3p,
hsa-miR-4680-5p, hsa-miR-4682, hsa-miR-4683, hsa-miR-4684-5p, hsa-miR-4685-3p, hsa-miR-4685-5p, hsa-miR-4686, hsa-miR-4687-3p, hsa-miR-4687-5p, hsa-miR-4689, hsa-miR-4691-3p, hsa-miR-4691-5p, hsa-miR-4692, hsa-miR-4693-3p, hsa-miR-4694-3p, hsa-miR-4695-3p, hsa-miR-4695-5p, hsa-miR-4696, hsa-miR-4697-3p, hsa-miR-4697-5p, hsa-miR-4699-5p, hsa-miR-4700-3p, hsa-miR-4701-3p, hsa-miR-4701-5p, hsa-miR-4703-3p,
hsa-miR-4703-5p, hsa-miR-4704-5p, hsa-miR-4705, hsa-miR-4706, hsa-miR-4707-5p, hsa-miR-4708-5p, hsa-miR-4709-5p, hsa-miR-4710, hsa-miR-4713-5p, hsa-miR-4714-3p, hsa-miR-4716-5p, hsa-miR-4717-5p, hsa-miR-4719, hsa-miR-4720-3p, hsa-miR-4720-5p, hsa-miR-4722-3p, hsa-miR-4722-5p, hsa-miR-4723-3p, hsa-miR-4723-5p, hsa-miR-4725-3p, hsa-miR-4725-5p, hsa-miR-4726-3p, hsa-miR-4726-5p, hsa-miR-4727-5p, hsa-miR-4728-3p,
hsa-miR-4728-5p, hsa-miR-4729, hsa-miR-4731-3p, hsa-miR-4731-5p, hsa-miR-4732-5p, hsa-miR-4733-3p, hsa-miR-4733-5p, hsa-miR-4734, hsa-miR-4735-3p, hsa-miR-4735-5p, hsa-miR-4736, hsa-miR-4738-3p, hsa-miR-4739, hsa-miR-4740-3p, hsa-miR-4740-5p, hsa-miR-4745-5p, hsa-miR-4747-3p, hsa-miR-4747-5p, hsa-miR-4749-5p, hsa-miR-4750-3p, hsa-miR-4753-3p, hsa-miR-4755-3p, hsa-miR-4755-5p, hsa-miR-4756-5p, hsa-miR-4758-5p,
hsa-miR-4761-3p, hsa-miR-4761-5p, hsa-miR-4762-3p, hsa-miR-4763-3p, hsa-miR-4764-5p, hsa-miR-4765, hsa-miR-4766-5p, hsa-miR-4768-3p, hsa-miR-4768-5p, hsa-miR-4770, hsa-miR-4771, hsa-miR-4772-3p, hsa-miR-4774-3p, hsa-miR-4775, hsa-miR-4776-3p, hsa-miR-4777-5p, hsa-miR-4778-3p, hsa-miR-4779, hsa-miR-4780, hsa-miR-4781-3p, hsa-miR-4782-3p, hsa-miR-4782-5p, hsa-miR-4783-3p, hsa-miR-4783-5p, hsa-miR-4784,
hsa-miR-4786-3p, hsa-miR-4786-5p, hsa-miR-4789-3p, hsa-miR-4789-5p, hsa-miR-4790-3p, hsa-miR-4791, hsa-miR-4793-3p, hsa-miR-4795-3p, hsa-miR-4795-5p, hsa-miR-4796-3p, hsa-miR-4797-3p, hsa-miR-4799-3p, hsa-miR-4801, hsa-miR-4802-3p, hsa-miR-4804-3p, hsa-miR-483-3p, hsa-miR-484, hsa-miR-485-3p, hsa-miR-485-5p, hsa-miR-486-3p, hsa-miR-487a-5p, hsa-miR-487b-5p, hsa-miR-488-3p, hsa-miR-488-5p, hsa-miR-489-3p,
hsa-miR-490-3p, hsa-miR-490-5p, hsa-miR-491-5p, hsa-miR-494-3p, hsa-miR-494-5p, hsa-miR-495-3p, hsa-miR-496, hsa-miR-497-3p, hsa-miR-497-5p, hsa-miR-498-5p, hsa-miR-499a-3p, hsa-miR-499b-3p, hsa-miR-499b-5p, hsa-miR-5001-3p, hsa-miR-5002-3p, hsa-miR-5002-5p, hsa-miR-5004-3p, hsa-miR-5006-3p, hsa-miR-5007-3p, hsa-miR-5009-3p, hsa-miR-500a-3p, hsa-miR-500a-5p, hsa-miR-500b-3p, hsa-miR-501-3p, hsa-miR-5010-3p,
hsa-miR-5010-5p, hsa-miR-5011-5p, hsa-miR-502-3p, hsa-miR-503-3p, hsa-miR-503-5p, hsa-miR-504-3p, hsa-miR-5047, hsa-miR-505-3p, hsa-miR-506-3p, hsa-miR-507, hsa-miR-508-3p, hsa-miR-508-5p, hsa-miR-5088-3p, hsa-miR-5088-5p, hsa-miR-5089-5p, hsa-miR-509-3-5p, hsa-miR-509-5p, hsa-miR-5092, hsa-miR-510-5p, hsa-miR-511-3p, hsa-miR-511-5p, hsa-miR-512-3p, hsa-miR-512-5p, hsa-miR-513a-5p, hsa-miR-513c-5p,
hsa-miR-514a-3p, hsa-miR-514b-3p, hsa-miR-514b-5p, hsa-miR-516a-3p, hsa-miR-516b-3p, hsa-miR-516b-5p, hsa-miR-5186, hsa-miR-5187-3p, hsa-miR-5188, hsa-miR-5189-3p, hsa-miR-5189-5p, hsa-miR-518d-5p, hsa-miR-518e-5p, hsa-miR-518f-5p, hsa-miR-5192, hsa-miR-5193, hsa-miR-5194, hsa-miR-5195-3p, hsa-miR-5196-5p, hsa-miR-5197-5p, hsa-miR-519a-3p, hsa-miR-519a-5p, hsa-miR-519b-3p, hsa-miR-519b-5p, hsa-miR-519c-3p,
hsa-miR-519c-5p, hsa-miR-519d-3p, hsa-miR-520a-3p, hsa-miR-520a-5p, hsa-miR-520b-3p, hsa-miR-520c-3p, hsa-miR-520c-5p, hsa-miR-520d-3p, hsa-miR-520d-5p, hsa-miR-520e-3p, hsa-miR-520f-3p, hsa-miR-520f-5p, hsa-miR-520g-3p, hsa-miR-520h, hsa-miR-522-3p, hsa-miR-522-5p, hsa-miR-523-5p, hsa-miR-524-5p, hsa-miR-525-3p, hsa-miR-525-5p, hsa-miR-526a-5p, hsa-miR-526b-3p, hsa-miR-526b-5p, hsa-miR-532-3p, hsa-miR-539-3p,
hsa-miR-539-5p, hsa-miR-541-3p, hsa-miR-541-5p, hsa-miR-542-3p, hsa-miR-543, hsa-miR-545-3p, hsa-miR-545-5p, hsa-miR-548a-3p, hsa-miR-548aa, hsa-miR-548ac, hsa-miR-548ae-3p, hsa-miR-548ag, hsa-miR-548ah-3p, hsa-miR-548ah-5p, hsa-miR-548ai, hsa-miR-548aj-3p, hsa-miR-548aj-5p, hsa-miR-548al, hsa-miR-548am-3p, hsa-miR-548an, hsa-miR-548ao-5p, hsa-miR-548ap-3p, hsa-miR-548aq-3p, hsa-miR-548ar-3p, hsa-miR-548as-3p,
hsa-miR-548at-3p, hsa-miR-548at-5p, hsa-miR-548av-3p, hsa-miR-548av-5p, hsa-miR-548aw, hsa-miR-548ax, hsa-miR-548ay-3p, hsa-miR-548az-3p, hsa-miR-548az-5p, hsa-miR-548b-3p, hsa-miR-548ba, hsa-miR-548bb-3p, hsa-miR-548c-3p, hsa-miR-548d-3p, hsa-miR-548e-3p, hsa-miR-548e-5p, hsa-miR-548f-3p, hsa-miR-548f-5p, hsa-miR-548g-5p, hsa-miR-548h-3p, hsa-miR-548j-3p, hsa-miR-548k, hsa-miR-548l, hsa-miR-548m, hsa-miR-548n,
hsa-miR-548p, hsa-miR-548q, hsa-miR-548s, hsa-miR-548t-3p, hsa-miR-548t-5p, hsa-miR-548v, hsa-miR-548x-3p, hsa-miR-548x-5p, hsa-miR-548z, hsa-miR-550a-3-5p, hsa-miR-550a-3p, hsa-miR-550a-5p, hsa-miR-550b-2-5p, hsa-miR-552-3p, hsa-miR-552-5p, hsa-miR-553, hsa-miR-556-3p, hsa-miR-556-5p, hsa-miR-557, hsa-miR-5571-5p, hsa-miR-5572, hsa-miR-5579-5p, hsa-miR-558, hsa-miR-5581-5p, hsa-miR-5582-3p,
hsa-miR-5582-5p, hsa-miR-5583-3p, hsa-miR-5584-3p, hsa-miR-5585-5p, hsa-miR-5586-3p, hsa-miR-5587-3p, hsa-miR-5587-5p, hsa-miR-5588-3p, hsa-miR-5588-5p, hsa-miR-5589-3p, hsa-miR-5589-5p, hsa-miR-5590-3p, hsa-miR-5590-5p, hsa-miR-5591-5p, hsa-miR-561-3p, hsa-miR-562, hsa-miR-564, hsa-miR-567, hsa-miR-568, hsa-miR-5680, hsa-miR-5681a, hsa-miR-5681b, hsa-miR-5683, hsa-miR-5684, hsa-miR-5687,
hsa-miR-5688, hsa-miR-5689, hsa-miR-5690, hsa-miR-5691, hsa-miR-5692a, hsa-miR-5692b, hsa-miR-5692c, hsa-miR-5693, hsa-miR-5694, hsa-miR-5696, hsa-miR-5697, hsa-miR-5698, hsa-miR-5699-3p, hsa-miR-570-3p, hsa-miR-570-5p, hsa-miR-5700, hsa-miR-5701, hsa-miR-5703, hsa-miR-5704, hsa-miR-5706, hsa-miR-571, hsa-miR-573, hsa-miR-574-3p, hsa-miR-574-5p, hsa-miR-576-3p,
hsa-miR-576-5p, hsa-miR-577, hsa-miR-578, hsa-miR-579-3p, hsa-miR-580-3p, hsa-miR-580-5p, hsa-miR-582-3p, hsa-miR-582-5p, hsa-miR-583, hsa-miR-584-3p, hsa-miR-584-5p, hsa-miR-586, hsa-miR-587, hsa-miR-588, hsa-miR-589-3p, hsa-miR-590-3p, hsa-miR-593-3p, hsa-miR-595, hsa-miR-596, hsa-miR-597-3p, hsa-miR-597-5p, hsa-miR-599, hsa-miR-602, hsa-miR-603, hsa-miR-605-3p,
hsa-miR-6069, hsa-miR-6070, hsa-miR-6073, hsa-miR-6074, hsa-miR-6077, hsa-miR-6078, hsa-miR-6079, hsa-miR-608, hsa-miR-6080, hsa-miR-6081, hsa-miR-6086, hsa-miR-6088, hsa-miR-6089, hsa-miR-6090, hsa-miR-612, hsa-miR-6124, hsa-miR-6125, hsa-miR-6126, hsa-miR-6127, hsa-miR-6128, hsa-miR-6129, hsa-miR-613, hsa-miR-6130, hsa-miR-6131, hsa-miR-6132,
hsa-miR-6133, hsa-miR-6134, hsa-miR-615-3p, hsa-miR-616-5p, hsa-miR-6165, hsa-miR-619-5p, hsa-miR-620, hsa-miR-621, hsa-miR-622, hsa-miR-623, hsa-miR-624-3p, hsa-miR-625-5p, hsa-miR-627-3p, hsa-miR-627-5p, hsa-miR-628-3p, hsa-miR-628-5p, hsa-miR-633, hsa-miR-635, hsa-miR-636, hsa-miR-640, hsa-miR-642a-5p, hsa-miR-644a, hsa-miR-646, hsa-miR-6499-3p, hsa-miR-6499-5p,
hsa-miR-650, hsa-miR-6500-3p, hsa-miR-6501-3p, hsa-miR-6502-3p, hsa-miR-6504-3p, hsa-miR-6505-5p, hsa-miR-6506-5p, hsa-miR-6507-5p, hsa-miR-6508-3p, hsa-miR-6509-3p, hsa-miR-6509-5p, hsa-miR-651-3p, hsa-miR-651-5p, hsa-miR-6510-5p, hsa-miR-6511a-3p, hsa-miR-6511a-5p, hsa-miR-6511b-3p, hsa-miR-6512-3p, hsa-miR-6513-3p, hsa-miR-6513-5p, hsa-miR-6514-3p, hsa-miR-6514-5p, hsa-miR-6515-3p, hsa-miR-6515-5p, hsa-miR-6516-5p,
hsa-miR-652-3p, hsa-miR-653-3p, hsa-miR-654-5p, hsa-miR-655-3p, hsa-miR-655-5p, hsa-miR-656-3p, hsa-miR-657, hsa-miR-658, hsa-miR-660-3p, hsa-miR-661, hsa-miR-663a, hsa-miR-664a-3p, hsa-miR-664b-3p, hsa-miR-665, hsa-miR-670-3p, hsa-miR-6715a-3p, hsa-miR-6716-5p, hsa-miR-6718-5p, hsa-miR-6720-5p, hsa-miR-6721-5p, hsa-miR-6722-3p, hsa-miR-6722-5p, hsa-miR-6726-5p, hsa-miR-6727-3p, hsa-miR-6728-3p,
hsa-miR-6729-3p, hsa-miR-6730-3p, hsa-miR-6730-5p, hsa-miR-6731-5p, hsa-miR-6732-3p, hsa-miR-6733-3p, hsa-miR-6733-5p, hsa-miR-6734-5p, hsa-miR-6735-5p, hsa-miR-6736-3p, hsa-miR-6736-5p, hsa-miR-6738-3p, hsa-miR-6738-5p, hsa-miR-6739-3p, hsa-miR-6739-5p, hsa-miR-6740-3p, hsa-miR-6741-3p, hsa-miR-6741-5p, hsa-miR-6742-3p, hsa-miR-6746-5p, hsa-miR-6747-3p, hsa-miR-6748-3p, hsa-miR-6748-5p, hsa-miR-6749-3p, hsa-miR-675-3p,
hsa-miR-6750-5p, hsa-miR-6751-3p, hsa-miR-6753-3p, hsa-miR-6753-5p, hsa-miR-6754-3p, hsa-miR-6754-5p, hsa-miR-6755-3p, hsa-miR-6755-5p, hsa-miR-6756-3p, hsa-miR-6756-5p, hsa-miR-6757-3p, hsa-miR-6757-5p, hsa-miR-6758-3p, hsa-miR-6758-5p, hsa-miR-6759-3p, hsa-miR-676-3p, hsa-miR-676-5p, hsa-miR-6760-3p, hsa-miR-6760-5p, hsa-miR-6762-3p, hsa-miR-6763-5p, hsa-miR-6764-5p, hsa-miR-6765-3p, hsa-miR-6765-5p, hsa-miR-6766-3p,
hsa-miR-6766-5p, hsa-miR-6767-3p, hsa-miR-6768-3p, hsa-miR-6768-5p, hsa-miR-6769a-3p, hsa-miR-6769a-5p, hsa-miR-6769b-3p, hsa-miR-6769b-5p, hsa-miR-6771-3p, hsa-miR-6771-5p, hsa-miR-6772-3p, hsa-miR-6773-3p, hsa-miR-6774-3p, hsa-miR-6774-5p, hsa-miR-6777-3p, hsa-miR-6777-5p, hsa-miR-6778-3p, hsa-miR-6778-5p, hsa-miR-6779-5p, hsa-miR-6780a-3p, hsa-miR-6780a-5p, hsa-miR-6780b-5p, hsa-miR-6781-3p, hsa-miR-6781-5p, hsa-miR-6782-5p,
hsa-miR-6783-3p, hsa-miR-6783-5p, hsa-miR-6784-3p, hsa-miR-6785-5p, hsa-miR-6786-5p, hsa-miR-6787-3p, hsa-miR-6787-5p, hsa-miR-6788-5p, hsa-miR-6790-3p, hsa-miR-6792-3p, hsa-miR-6792-5p, hsa-miR-6793-3p, hsa-miR-6794-3p, hsa-miR-6796-3p, hsa-miR-6797-5p, hsa-miR-6799-5p, hsa-miR-6802-3p, hsa-miR-6802-5p, hsa-miR-6804-3p, hsa-miR-6804-5p, hsa-miR-6805-3p, hsa-miR-6805-5p, hsa-miR-6806-3p, hsa-miR-6806-5p, hsa-miR-6807-5p,
hsa-miR-6808-5p, hsa-miR-6809-3p, hsa-miR-6809-5p, hsa-miR-6810-5p, hsa-miR-6811-3p, hsa-miR-6814-5p, hsa-miR-6815-5p, hsa-miR-6817-3p, hsa-miR-6818-3p, hsa-miR-6818-5p, hsa-miR-6820-3p, hsa-miR-6821-3p, hsa-miR-6822-5p, hsa-miR-6825-5p, hsa-miR-6826-5p, hsa-miR-6827-5p, hsa-miR-6828-5p, hsa-miR-6829-5p, hsa-miR-6830-3p, hsa-miR-6831-5p, hsa-miR-6832-3p, hsa-miR-6832-5p, hsa-miR-6833-3p, hsa-miR-6833-5p, hsa-miR-6834-3p,
hsa-miR-6836-3p, hsa-miR-6836-5p, hsa-miR-6837-3p, hsa-miR-6837-5p, hsa-miR-6838-3p, hsa-miR-6838-5p, hsa-miR-6840-3p, hsa-miR-6841-5p, hsa-miR-6843-3p, hsa-miR-6844, hsa-miR-6845-3p, hsa-miR-6847-3p, hsa-miR-6847-5p, hsa-miR-6848-3p, hsa-miR-6849-3p, hsa-miR-6851-5p, hsa-miR-6852-5p, hsa-miR-6853-3p, hsa-miR-6855-5p, hsa-miR-6856-3p, hsa-miR-6856-5p, hsa-miR-6857-5p, hsa-miR-6858-3p, hsa-miR-6858-5p, hsa-miR-6859-3p,
hsa-miR-6859-5p, hsa-miR-6860, hsa-miR-6862-3p, hsa-miR-6862-5p, hsa-miR-6864-3p, hsa-miR-6865-3p, hsa-miR-6865-5p, hsa-miR-6866-3p, hsa-miR-6867-5p, hsa-miR-6868-3p, hsa-miR-6868-5p, hsa-miR-6869-5p, hsa-miR-6870-5p, hsa-miR-6871-5p, hsa-miR-6873-3p, hsa-miR-6873-5p, hsa-miR-6874-3p, hsa-miR-6875-3p, hsa-miR-6876-5p, hsa-miR-6878-3p, hsa-miR-6879-3p, hsa-miR-6879-5p, hsa-miR-6880-5p, hsa-miR-6881-3p, hsa-miR-6882-3p,
hsa-miR-6882-5p, hsa-miR-6883-5p, hsa-miR-6884-5p, hsa-miR-6885-3p, hsa-miR-6885-5p, hsa-miR-6886-3p, hsa-miR-6887-3p, hsa-miR-6889-5p, hsa-miR-6890-3p, hsa-miR-6890-5p, hsa-miR-6892-3p, hsa-miR-6893-3p, hsa-miR-6893-5p, hsa-miR-6895-3p, hsa-miR-6895-5p, hsa-miR-7-1-3p, hsa-miR-7-2-3p, hsa-miR-7-5p, hsa-miR-7106-3p, hsa-miR-7106-5p, hsa-miR-7107-3p, hsa-miR-7110-3p, hsa-miR-7111-3p, hsa-miR-7111-5p, hsa-miR-7112-5p,
hsa-miR-7113-3p, hsa-miR-7113-5p, hsa-miR-7114-3p, hsa-miR-7150, hsa-miR-7151-5p, hsa-miR-7152-5p, hsa-miR-7155-3p, hsa-miR-7156-3p, hsa-miR-7156-5p, hsa-miR-7157-5p, hsa-miR-7158-3p, hsa-miR-7158-5p, hsa-miR-7159-3p, hsa-miR-7160-3p, hsa-miR-7160-5p, hsa-miR-7162-3p, hsa-miR-7162-5p, hsa-miR-744-5p, hsa-miR-7515, hsa-miR-758-3p, hsa-miR-758-5p, hsa-miR-759, hsa-miR-761, hsa-miR-764, hsa-miR-765,
hsa-miR-766-3p, hsa-miR-766-5p, hsa-miR-767-5p, hsa-miR-769-3p, hsa-miR-769-5p, hsa-miR-770-5p, hsa-miR-7702, hsa-miR-7703, hsa-miR-7843-3p, hsa-miR-7843-5p, hsa-miR-7845-5p, hsa-miR-7847-3p, hsa-miR-7849-3p, hsa-miR-7850-5p, hsa-miR-7851-3p, hsa-miR-7852-3p, hsa-miR-7853-5p, hsa-miR-7856-5p, hsa-miR-7977, hsa-miR-802, hsa-miR-8052, hsa-miR-8054, hsa-miR-8055, hsa-miR-8057, hsa-miR-8059,
hsa-miR-8062, hsa-miR-8063, hsa-miR-8064, hsa-miR-8065, hsa-miR-8068, hsa-miR-8070, hsa-miR-8071, hsa-miR-8072, hsa-miR-8077, hsa-miR-8079, hsa-miR-8081, hsa-miR-8082, hsa-miR-8083, hsa-miR-8085, hsa-miR-8087, hsa-miR-8485, hsa-miR-873-5p, hsa-miR-874-3p, hsa-miR-875-3p, hsa-miR-876-5p, hsa-miR-877-3p, hsa-miR-877-5p, hsa-miR-885-3p, hsa-miR-885-5p, hsa-miR-887-5p,
hsa-miR-888-3p, hsa-miR-888-5p, hsa-miR-889-3p, hsa-miR-891a-3p, hsa-miR-891b, hsa-miR-892a, hsa-miR-9-3p, hsa-miR-9-5p, hsa-miR-920, hsa-miR-922, hsa-miR-924, hsa-miR-92a-2-5p, hsa-miR-92a-3p, hsa-miR-92b-3p, hsa-miR-92b-5p, hsa-miR-93-3p, hsa-miR-93-5p, hsa-miR-938, hsa-miR-939-3p, hsa-miR-939-5p, hsa-miR-940, hsa-miR-942-3p, hsa-miR-95-5p, hsa-miR-9500, hsa-miR-96-5p,
hsa-miR-98-5p, hsa-miR-99a-3p, hsa-miR-99b-3p

microRNA set: cytoplasmic vesicle (GO:0031410)
